# inner CP in ventrolateral prefrontal cortex

Organism: Homo sapiens
Source: Harmonizome dataset Allen Brain Atlas Prenatal Human Brain Tissue Gene Expression Profiles
Set type: tissue
Association: gene-tissue associations by differential expression of gene across tissues
Measurement: gene expression by microarray

High expression (961):
MAST2, RAP1GAP2, DTX3, SPATA31E1, KLHL26, KLHL14, SHF, ST6GAL1, LMTK3, COPG2, SRGAP1, MAN1B1, CTDSPL, SDK1, LMX1B, HYLS1, GBF1, LOC283788, IKBKG, MYT1L, PPM1G, IPMK, TMEM240, GRB2, UBE2QL1,
RUNX1T1, PRCC, ARHGAP15, MICU1, KCNH7, RTP3, CCT8, SETD1B, GABRA4, MAP7D1, SEPTIN3, TGM3, IGHMBP2, SOX12, GPR161, PPP1R37, EXOC3, LSG1, MROH2A, CTCF, TUBB4A, TNPO2, SBNO1, UBQLN4, GPR63,
WIPI2, PLEKHA8, ZNF35, ADD2, BASP1-AS1, MTA1, UBE2Z, SF3B2, SAFB, PGBD1, C9orf78, ZNF705D, ESR2, APLP1, LOC645181, PACS1, C6orf136, YY1, FARP2, PA2G4, FLYWCH1, ZNF333, ADAMTSL3, FLJ45248, CCDC137,
SUPT5H, TCP1, DISP1, ZNF705A, XRCC5, PYGO2, RNF40, RUSC1, GTF2F1, TSC1, SYNDIG1, RNF185, TMEM169, ZNF506, WWC1, LIMD2, HDAC2, UBTF, GDI1, SAFB2, NSG2, RTN2, ZKSCAN3, CFL1, IMPDH1,
MRTFA, YY1AP1, UBALD1, MTMR3, CASTOR3P, ZNF48, CYP21A2, EMD, AFTPH, GIT1, DLST, KHDRBS3, SH2B1, MEN1, RBFOX3, CADM3, PPP1R9B, NOL4L, PRPF6, GJC1, ZNF821, ZNRF1, DIP2A, SNW1, LINC01548,
PIP4K2A, TSPAN14, SLITRK5, ARRB1, CRK, CCR2, RERE, RPRM, GTPBP1, FCHO1, UBE2R2, DCAF1, BRD3, UBP1, PDAP1, DGAT2L6, BASP1, MGAT1, SNAP47, TIGD3, LINC00265, CARMIL2, L1CAM, ARFGEF3, CNPPD1,
GAK, LRRC27, PTP4A1, CAPN1, BARX1, SPIRE2, GREM2, OR8D2, YY1P2, NAV1, CNOT3, NLGN2, VPS52, MYH8, AP2A1, FLJ42627, OVCA2, MIPEP, RAB11B, VAC14, STMN1, ENOX1, LRRIQ3, INSR, MRM1,
BAG5, FZD4, RASGEF1C, SHTN1, LOC100132147, TCF21, NDUFA10, JAKMIP2, FAM20C, ARHGAP35, HARS2, UBE2J2, TSEN54, PSPN, NLRP2, PRXL2A, NUMBL, CCDC184, SLC25A26, CYTIP, VSTM2L, NELFA, PIK3C2B, SLN, PDHA1,
AGRN, PINX1, CRMP1, NDRG1, ARHGEF11, LOC100288315, PDXDC1, ANK3, UBR4, PCDHGA12, LPAL2, CCDC192, NAF1, PPP2R5D, ATN1, CHD8, LSM14B, ZNF629, INPP5K, ZDHHC3, THRB, PART1, STAU1, BAP1, UTP14A,
ATXN7L1, BRF2, TCP1P3, AKAP8L, IRF2BP1, CHST15, ULBP2, GPR82, CANT1, ZMYND19, NEURL4, SLC4A1AP, CTXN1, ZYX, OVCH1, TG, CHD3, NAA40, REXO4, FNDC1, LIMCH1, DLGAP4, NF2, ELL, MAPK8IP2,
CXXC4, PRRC2A, EIF1AD, GATA5, MARK4, CSNK1E, ZNF786, PRR14, SPINDOC, EPHB6, NOL4, ARL10, IQCF5, LOC284441, STRIP1, PPP1R18, VILL, TRIM11, CHERP, POLR3E, ZBTB45, SH2D4B, C11orf68, SEMA4C, ACTL10,
PLCXD1, TRIM33, CRCP, POGK, SARS1, USP27X, P2RY11, POTEI, RBM10, HSP90AB1, C11orf21, RUSC2, USP7, SSH2, MAPKBP1, NIPSNAP1, GFOD3P, RBM6, RABEP2, GAFA3, PODXL2, BRME1, HECW1, ZNF622, LMBR1L,
SAP30BP, LRFN4, RBM5, AVPR1A, TRAPPC12, R3HDM4, LEKR1, MAMLD1, PCDH10, MAGEB4, GCG, BCAS3, BLOC1S3, OR56A5, ATG13, EXOC7, DDX51, MTHFR, NUDC, SMYD5, LOC100288893, AP1M1, GRAMD1A, LOC100129616, CTDNEP1,
GTF3C5, SV2A, KDM5C, KRTAP22-1, MAST1, CCDC136, PLK2, HOXC12, SLC61A1, CEP72, MAGI3, DSPP, MAPK3, RIC8A, NHSL1, XPO6, APBB1, PES1, ZRSR2, PRKRIP1, RPL4, CAP2, NMNAT2, LMO4, ANKMY2,
MFHAS1, AACS, COTL1, ITPK1, GPR137, CNKSR2, SLC1A1, PTGIS, GNAZ, TMEM44, FAM217B, TBC1D30, BRI3BP, MUS81, HTR3D, ME3, BCL7A, TOR1A, SYBU, LYPD6B, KMT2B, ZNF534, SPATA33, TELO2, UVRAG,
TUBB, TSKU, ANO4, NCDN, UNC5A, SLCO3A1, AP1S1, ST8SIA2, CACNA2D1, CTNND2, LOC401357, TOX, OR6T1, SPRED2, TBC1D25, LRRC3, RAF1, HARS1, MARK3, OR2F1, POMZP3, KAT6B, VPS37D, MRPL43, RAPGEF1,
ZNF385B, MYO16, TTLL1, KLHL8, MACROD2, JUP, NISCH, TRIO, GSK3A, PAOX, MED19, RCAN1, CLNK, FASN, SMARCA4, ERICH1, FREY1, TBCCD1, LDB2, FOXO3, DLG3, VPS4A, RIOK1, SLC9A1, RNASEH1,
SEMA4B, GRM7, RXFP1, ZNF777, DEPDC5, ACTG1, ZSCAN5B, PPP1R14C, NCOA1, PSPC1, SURF6, LINC01098, ZNF221, NR2F2-AS1, WDR82, BRSK2, DNAJC7, ST3GAL3, LOC440084, SEZ6, GUCY1A2, ATG2A, PNPLA3, CSRP2, DHX30,
NAV3, EPHB2, HIVEP2, EXD3, DAXX, DCTN2, CHMP4B, UFD1, FRMD4B, BCL9L, LOC100129478, EIF2B4, MICAL1, MTPAP, DTNB, ZNF174, PELI1, DAB1, KCNJ11, ZNF746, CHST10, B4GALNT1, FLJ30901, RALGDS, SH3GL3,
RFPL1, LNX1, ARK2C, CFAP100, CADM4, EIF3C, TSSC4, TTYH3, ELMO1, MED25, RELA, MADD, ATP2A1, CNIH3, EIF3L, TLE3, TENM3, RAB35, DCHS2, RTP2, EXOC2, GPRIN1, OR2T1, ABCF2, FARP1,
SETDB1, WNK2, LRWD1, KLHL1, RBMXL1, SPRN, BAHD1, EXTL3, NOC4L, RRP1, GMIP, NCOA6, ST3GAL4, CCDC71L, EIF2S3, NTMT1, CPTP, HGS, CLASP1, POTED, IFT140, YPEL3, SIAH3, HDAC10, PTOV1,
TECPR1, RMND5B, ZBTB17, TEPSIN, TNIK, AGPAT1, KRTAP5-5, KDM2A, NAT10, TESK1, ADGRL3, NAV2, CAPN8, S100G, TCTN2, TMEM200C, DGKD, TUBGCP2, LOC100294033, NPAP1, SH2B2, BCL2L15, ZNF840P, CDK19, SYT5,
ACTR2, TERF2, UBN1, MSL3, CENPT, EEFSEC, CD1D, NRBP2, C8orf34, PLEKHO1, DDX55, LOC646050, ZNF609, GRIP1, GFOD2, DOP1B, EXOSC6, PAF1, LRFN3, PITPNM1, ELL2, KNOP1, IARS1, CICP22, BCORL1,
GADL1, METTL9, TRIM26, PRDM4, IFFO1, ZNF623, DENND1A, ODC1, GALNT17, ZNF8, XXYLT1, MARS1, LOC148413, DAPK3, FAM171A1, PDGFA, FSD1L, HCFC1, NCBP3, ARL8A, OR51F1, GATAD2B, TINF2, CTNNBL1, MNT,
FAM131B, DDX23, RTEL1, MCF2L-AS1, CEACAM19, PCDHAC1, CNIH2, ARFGAP3, MAP1S, ZCCHC2, FOXG1, MYRF-AS1, NFATC2IP, DUS2, WDSUB1, ZMAT2, RABEPK, VPS26B, GTF2E2, ZNF574, ARMC7, GDPD1, CERS4, VCP, PRSS23,
ATP4B, ZBTB38, KCNS1, ADRM1, DVL3, ELMOD1, CACNB3, SMPD1, BCAR1, MAP3K3, BZW2, C1orf216, ZNF34, AMER3, PYCR3, GGA2, RAD23A, B3GALT6, CCNI, SOHLH2, VPS16, SEMA3E, IL12RB2, LOC729317, KCTD2,
MAPT, DPYSL2, TMEM108, KIF16B, MGAT4B, SLC7A1, METRNL, STXBP1, SMS, ARHGAP32, KDM4D, LOC645937, IL17F, LRRC45, ABCB9, PSMD3, PFKL, B4GALT7, CLK2, FASTKD4, SOX5, SPSB3, DDX49, PPP4R1L, HIP1R,
VARS1, DENND4B, BRD4, EML1, MTOR, GAPDHS, TTC27, NGRN, GET4, PHETA1, TFIP11, FOXP1, DGAT1, STX1A, LRFN1, BRPF3, POLR3C, TRMT2A, PRMT8, MOB2, RP9, PKM, SYN3, ADAMTS14, EIF4ENIF1,
QPCTL, SLC35E2B, ZBTB34, IER5L, MVB12B, LOC100129434, ZMYND15, TRMT44, MS4A13, KDM2B, SENP3, CAMK1D, SSX2IP, VPS33A, DRC4, APBB3, VIPAS39, KRT9, CARS1, SHANK1, BRAF, TEX36-AS1, BORCS6, DHX33, ZNF212,
KCTD11, FEZ1, OSBP2, IGFBP2, EIF5A, NSDHL, ATF4, SRP68, RNF24, LINC01061, TOMM40L, CLPTM1, KLK6, KIF21B, NELFB, GORASP2, RPL7L1, SLC25A19, RSKR, MAZ, CCDC154, OR13F1, C9, KPNA3, EHBP1,
HNRNPAB, CCDC120, CSDE1, MBD5, RHCG, DPYSL3, CEP68, FNIP2, GAREM1, PPP1R7, AXIN1, ACTR1A, CHMP7, LRFN2, AKAP7, FN3KRP, E2F3, CALHM3, LY6G6C, ZFYVE1, SURF2, PIK3CD, APBA2, FOXC2, CDC16,
OBSCN-AS1, CMIP, GRIPAP1, INGX, PDCD11, OSBPL2, CHMP6, LRRFIP2, TET2, DYNC1I1, CSRNP3, MFSD6L, GRK3, PMS2P9, MIIP, PANK2, LPAR2, CLASRP, SP9, SEMA3F, AMBRA1, UBE2K, PSMD2, FFAR1, LYPLA2P1,
HEATR1, SPEN, BCL6, SETD6, TSHZ3, DBN1, DCAF15, TRIM15, SLC19A2, LIN37, ATP13A5, ZNF41, INSC, CORO7, GPM6A, PRKCG, CDC123, MTARC1, CLDN16, PAQR4, EIF4A1P4, PSMC5, RTL8C, PPP1R15A, NAPA,
SUN2, TBR1, ARHGAP30, MARCHF9, LONP1, WBP11P1, AP2A2, SLC12A6, KRTAP5-9, TCEAL2, KLHDC3, SLC6A5, GAA, MAN2A2, HECTD3, ABR, SEC16A, NAA60, PAK1, LINC00900, MOGS, ZBED4, USP10, KDM4B, RASA3,
SIGLEC1, LOC148709, MTRES1, AGAP3, SDK2, SLC35E4, KLF7, CARNMT1, ESS2, AFF3, METTL24, ZNF142, KIRREL3, MED12, RRN3, GSTM2, ZMIZ2, CCAR2, DDX41, PEX14, MAPK12, NAAA, SLC26A6, RTN4IP1, ATG4B,
DSCAM, EIF4A1, FBXW10B, ZNF789, PEX5L, PTCH2, RPUSD4, CD2, PROSER3, CLVS2, ZNF239, ADCY8, PRPSAP1, LOC100128288, MAPK7, RUVBL1, LINC00622, ZGPAT, MTMR1, TAF1C, PTPN1, TNR, CASP16P, RTL10, FEZF2,
NSG1, CLIP3, LOC644006, TTLL9, MON1A, BUD31, MDH2, LOC407835, TKT, TADA2B, SMPD3, FAM50A, ZNF653, NPEPPS, PIGQ, ANKRD50, GFRA2, WWP2, PWP1, KIAA1958, FZD9, EMID1, SLC31A2, CAMSAP3, LOC171391,
PMPCA, RALGPS1, GALNT2, TBX21, NCALD, GGA3, SULF2, SGSM3, TMCO2, POLR2B, DAP, CRPPA, LOC145783, TAS2R19, PSG11, RNF123, BAIAP2, LOC646938, RNF38, ALKBH5, YPEL4, LYPLA2, POU6F2, MIR100HG, HEBP2,
PTPN23, CNDP2, HHLA2, RASSF1, GRINA, AP3B2, RRAGD, SQSTM1, PWP2, MTCL3, KRTAP27-1

Low expression (625):
KDELR2, CDC50A, LIPT2, HPGD, GOLPH3L, PPIC, HEXIM1, OR1L6, SNX13, FKBP14, NID2, ARHGAP18, SCLT1, DNAJC3, PRKCA, CEP83, ETFB, P2RX4, NDUFA6, GMFG, MIS18BP1, RLN2, ZBTB26, GALNTL5, ZNF157,
GRAMD1C, KERA, PEX19, UAP1L1, TLR5, FHL5, IFI27L1, PAICS, LPAR6, IFI27L2, PCDHGB5, ACOT13, ODR4, ABT1, PRMT9, VMA21, SERPINE1, SLC7A11, TP73, CSRNP1, OR2T6, ANAPC10, LMO2, TLE1, POC5,
LSM3, SLC44A3, NPHS2, IFI27, TMEM35B, PABIR1, ZP1, COX16, SPICE1, CDH5, SMAD3, TMEM126B, TNFSF18, ING3, PIGP, SELENOF, DTWD2, ZNF469, TBC1D8B, FAM162A, PSMD12, PCDHGA5, PPP1R3B, OSTCP1, PIK3R3,
SLC39A8, IFIT1, PIGB, ISG15, USP15, LATS2, KIF26B, ITLN2, CMTR2, GGACT, SELENOK, EMP3, B2M, THSD4, DNAJC25, TM2D1, LRRC70, GK5, NXF2, EHD4, TP53TG1, DAD1, AGMO, EYA4, MMP2,
OR2A20P, CHRM4, GLIPR1L2, LANCL2, ETAA1, PWWP3B, ANAPC16, ADGRL4, HLA-DPA1, PRKCH, TMX1, MT1H, LTBP1, GASK1B, UGT8, CT45A6, TRIM38, COBLL1, SOCS1, CA5B, TCEAL8, GOLIM4, LAIR1, BTN2A2, TRIM29,
NPC2, PIMREG, SNX3, OVCH2, NOC3L, FAM111A, CDKN2A, ID1, SLC67A2, STOX1, KDSR, SELENOP, SOX2-OT, HCG22, OGN, ACY3, HMBS, TYW1B, PCGF5, TFEC, FAM124B, FBXL21P, ZHX2, P2RY14, TMTC4,
KIZ, SDC2, TMEM123, ATP1A2, EGFR, DBI, HLA-A, TGFB1, TMEM164, SLC25A37, F13A1, FBLN5, CLMB, MRPS18C, BANK1, PARD3B, PAG1, MT1G, UBE2NL, HHIP-AS1, LXN, SRGN, GCNT2, EDNRA, LPAR4,
AJUBA, SCGB2A1, POLR2M, MGMT, CXCL16, TGDS, MTMR11, COL28A1, FANCI, LTBR, OVOS1P, PLSCR4, SLC7A8, RIDA, UGT2B28, APOC1, TBC1D19, DGKB, DSCR8, CYP3A4, KL, NUP37, LGALS16, ITGB4, ECSCR,
DMRT1, VSIG1, TMEM255A, ATAD1, HSD17B2, TRERF1, KITLG, TYMS, SPINK5, RIGI, CLGN, CD1C, LINC00954, CTNNAL1, RBMS2, PNLDC1, KIAA1210, PTPRQ, FOS, EAF2, NDUFB6, AK7, PGAM2, RPL31P11, ADAMTS17,
ADAM9, IFT70B, CREB3L2, TEX14, STXBP5L, ABCG2, CD58, UBXN4, PAMR1, HHEX, GZMK, SLC6A2, CMTM6, IFI44L, COMMD10, MT1L, OAS1, EML4, CYP4V2, APOL4, ART4, DTX3L, POLK, KLHL10, CEMIP,
CDCA3, HSD11B2, DHRS3, LYSMD3, PSPH, SSPN, CDKN3, CRYZ, TXLNB, SRPX, ATF3, ATP8B4, ABHD15, GEMIN6, BMPR1B, MPDZ, LIPI, TPGS2, DAPK2, CEP112, SLC14A1, LCA5, TK1, ZNF217, SELENOV,
GC, CFAP95, MPP4, NACC2, MT1E, ZFP36L1, C1orf54, OLFM4, RIT1, NTSR2, CIITA, AASDH, COL8A1, FAM3D, WDFY3-AS2, MYOC, LILRB2, GNGT1, RDM1, PNLIP, UQCRB, MRPL50, RETSAT, EPAS1, COA5,
GINS3, IRX6, CDR1, MGAT5, UHRF1, CEBPD, LOC100131294, NMI, HRK, TST, CADPS2, PRDM5, SFXN5, ARHGAP10, EEA1, FAM199X, DCAF12L2, PLA2G4A, STK26, SCGB1D2, PTAR1, LOC100130264, ITGA6, BUB1, KLRD1,
APOBEC3F, LRMDA, GSC, UTP23, PRR34, ABCB6, WWC2-AS2, BORA, QKI, ENPP6, IZUMO4, ANKRD9, C1R, SLFN11, EMC2, EEF1E1, PPDPFL, PEG10, EPCIP, LOC653653, ARHGAP42, XKR7, TESC, TYMSOS, IMMP1L,
MELK, ARHGEF35, BTN3A2, PIBF1, ADD3, NDUFB2, SHCBP1, CCDC102A, MT1F, BNC2, DLEU1, FAH, MCEE, DOCK8-AS1, CCDC196, SERPINB1, RASSF8, DSP, CHD6, TRAF3IP2, PLAAT4, HSPE1, ATOSA, S100A2, DEXI,
FLI1, RAB34, PPP1R3D, ITM2B, BCL2L12, TMEM100, LTB, PDIA5, RWDD1, CDCA7, SMIM10, NDUFA2, PPP1CC, CMBL, APEX2, F2RL2, ASIP, ACER3, MRPL47, SULT1E1, HERC5, LARP1B, ZDHHC21, ATP6V1G1, CLEC18A,
RTP4, PLAC8, ABCA13, BDH2, KIAA1143, CKS1BP6, SAMD9L, MBNL1, URB1-DT, SMC5, ZNHIT6, PLN, RADX, TSPAN15, HLA-F, CBR1, SP110, RWDD3, UQCRBP1, BBIP1, ANXA4, FGF19, SEMA5A, ELP4, PIGK,
MYO3A, DYNC2H1, SNAP23, AHCYL2, MYOT, ANXA1, ANGPTL7, GNAT2, GYG1, ANXA3, PGM5-AS1, SPATA22, THSD1, DOCK1, PLP1, USP18, KIF2C, PYGL, COL3A1, BCHE, LRAT, TPCN1, LRIG3, EEF2K, PDE7B,
RNF149, SLC1A2, TAB2, MKI67, GIMAP7, JAG1, TLR6, ADAMTS5, AKR7A2, NCK1, SKA3, AK2, ANP32E, CLEC1A, CREM, LY96, TRHR, TNFSF10, KIAA1671, CCNA2, A2M, POU2F1, TNP1, TRIP10, CNN1,
MXRA8, HLA-H, ECHDC2, PPIL4, GLTP, COL4A6, KRABD5, BEST3, PAM, ARHGAP36, SOX9, TEX9, FRMD7, BST2, GLYATL2, AIPL1, EIF2D, ZNF599, NPHP3, FAM107A, RAB7B, HEXA-AS1, CARD18, VWA5A, ITGAV,
CTAGE9, OLR1, GPR108, RAB8B, KCNJ1, CLIC1, IFI44, GRHL3, TMEM267, EXPH5, CLEC2B, AVEN, SERPINB3, SPARC, REEP3, ANP32B, EGR1, TGIF2, TMTC3, FMO5, PLIN3, TMEM263, ARL4A, RAB18, FHAD1,
GNG11, C21orf91, CLRN1, IFT74, NDNF, CD109, C3orf70, MS4A14, FBXO40, MED12L, CMKLR1, MSI2, GAGE12J, OR8D4, SUCLG2, CENPU, SCPEP1, PREX1, RNF144B, CLEC3B, KIF12, ERG, PPP1R14A, H4C11, KIF11,
ENY2, CNN2, PRR32, SLC6A16, KRT72, UBR2, CTSH, TGFBR2, ALG14, SPARCL1, MT1X, LOC100129935, TMC6, ZSCAN4, CEP55, LMO1, GAB3, CCNB2, DTNA, MANEA, IL17RB, SWAP70, CFAP47, TPH2, ANGPT1,
TMEM119, SDSL, NAT1, GSTZ1, LOC643797, RLN1, DCDC1, RHBDL3, IGSF1, TSC22D4, C10orf55, PITX1, IL13RA1, LAMP3, PRR5L, TAFA5, SLC51A, LOC730098, GAB1, OMD, CTAGE4, N4BP2L2, TBL1Y, CSNK1G3, HABP2,
ANKRD40, ADGRV1, CLN5, CALD1, HLA-E, TAS2R50, TAS2R1, NEMF, POLR2K, GP5, CFAP68, LST1, HLA-G, OR2A9P, LOC730183, ZDBF2, P2RY8, CKS2, CFAP210, MSTN, HRH1, CCL4, SPACDR, TMT1A, RCN1
